# semaphorin receptor complex

Organism: Xenopus laevis
Source: Gene Ontology annotations
Aspect: cellular component
Evidence codes: IEA electronic annotation

A stable binary complex of a semaphorin and a plexin, together forming a functional semaphorin receptor.

Genes annotated directly (2):
- plxnb1.L (plexin B1 L homeolog): part of, IEA
- plxnb1.S (plexin B1 S homeolog): part of, IEA

Identifier: GO:0002116
Synonyms: plexin-neurophilin complex
Parent terms: is a signaling receptor complex
